Organism: Homo sapiens
Source: Enrichr library DepMap WG CRISPR Screens Broad CellLines 2019
Set type: genes whose CRISPR knockout reduces the fitness of a cancer cell line
Resource: https://depmap.org/

Genes (286):
HES5, ST20, HLA-F, ATXN7L2, IQCC, WDR83OS, ARID1A, ARL2BP, USP38, RMI2, MEN1, GNG3, GPR61, API5, CAST, USP6, SOS1, DNAJA1, MGA, CEP68, DDX19B, XPR1, ARHGAP11B, GABPB2, NDUFS3,
DKK1, NDST1, ADAMTSL5, FIBP, PIK3CB, CPT1A, TAF3, H2BC3, GTF3C3, LUC7L2, KHSRP, SYVN1, MAPRE1, CD1D, QRICH1, ATMIN, RRAGA, GATAD2A, PYURF, LYZL4, C12orf56, HSD3B1, TM7SF2, CASTOR3P, TMEM64,
RND1, PEF1, GOLGA6L10, SLC3A2, CEPT1, MDC1, JSRP1, TULP1, KCTD10, EIF3J, ZNF622, ADPRS, SPTAN1, CS, CTDNEP1, GOLGA8N, NEMF, SLBP, XPOT, EGLN1, NSMCE4A, PLPPR5, C3orf38, APOC1, CST6,
IMPDH1, ABT1, DDX39A, WWTR1, PRKAR1A, PCED1B, ZNF764, UPF3A, SERINC4, UQCC1, CCDC78, ACOT4, MIEN1, H2BC15, JUN, BOLA2, HSPA8, GOLGA6L6, CYP27B1, TLCD1, EIF2AK4, MZF1, MEA1, KRTDAP, EEF1AKMT3,
ADCY3, FOXL2, GALNT12, MDM2, UMPS, GNL1, CPD, MUS81, ACD, H2BC21, PFDN4, RPL13A, ATXN7L3, ISYNA1, EXT2, INTS12, SLC35B2, PRODH2, ZFAND5, TAF6L, TSR3, CHLSN, BCCIP, ST7L, THUMPD1,
UBFD1, ZC3H12A, BRD2, MSS51, ZNF133, PRP4K, WBP1L, NECAB3, HCRTR1, MINDY2, CAPRIN1, UBE2Q1, KIF20A, SLC35E2A, KRT18, SERF2, TUBB4B, GABARAP, MLX, NPIPA5, SGPP1, CUL7, PCDHGA7, RFC1, GPATCH4,
MIMS1, SPRING1, LCN10, PIGY, ZNF658, C19orf25, ATP5MG, PHKG1, SMAGP, PSME2, RPS26, PNRC2, UXS1, PHKG2, YJEFN3, H2BC18, WASHC2C, OTP, MCM10, WDR88, KIF18B, DNMT1, H3C11, TRIM48, ZNF506,
TMEM165, COG6, BRD8, FAM89B, PANK3, GPHRA, TMEM127, COPS9, FGG, ZKSCAN5, ATP5F1A, ARID4B, TUT7, DNM1, PUM1, ZNF335, CSH2, DDN, LRRC37A2, SLC35G6, C16orf86, KIF2C, CPAP, DDRGK1, DPPA2,
PAQR6, MRPL51, BET1L, ZNRD2, EID2B, RFK, C17orf58, USP17L5, HNRNPUL2, MGAT1, POLQ, CCDC144NL, NFKBIB, HDIP1, PRAMEF17, LCE3A, VPS37C, LIN52, PPP1R14B, CPE, RPP25L, H3C1, ZNF629, LYPD2, IFNLR1,
TTF1, NPIPB5, TAF1A, BCDIN3D, LRRC43, ESRRA, PALB2, ZNF283, NR2C2, TUBA1A, NSUN4, RPUSD3, YBX2, OSBP, CYFIP1, PACSIN3, H2AC7, SLC6A17, SLX1A, EDEM2, CA5A, SREBF1, FBN3, CDK4, AGBL2,
CRB2, DHX38, CASS4, SNRPB2, CTBP2, ARHGAP9, LENG1, TEPSIN, HS6ST1, LAMTOR1, TIGD1, TMBIM4, PPME1, DIPK1A, CCDC106, CAMLG, MAP1LC3B, PDCD6IP, VDAC1, GTF2F1, ADAT3, STT3B, WHAMM, DPF2, NFATC2IP,
IMPA2, ZFP36L1, TSPAN31, OBSL1, POM121C, ZGRF1, CIMIP2A, PPP1R37, ILK, KDF1, DPPA5

Set: U-87MG ATCC
